# nitric oxide production involved in inflammatory response

Organism: Danio rerio
Source: ZFIN single-gene phenotypes, by affected structure or process
Aspect: biological process

The synthesis or release of nitric oxide following a stimulus as part of an inflammatory response, resulting in an increase in its intracellular or extracellular levels.

Genes whose perturbation gives this phenotype (1):
- mir142a (microRNA 142a): (disrupted) AB + MO1-mir142a ZDB-PUB-131121-28

Identifier: GO:0002537
Synonyms: production of nitric oxide involved in inflammatory response
Parent terms: is a production of molecular mediator involved in inflammatory response
